# SAP130 (Sin3A associated protein 130) (part 2 of 6)

Organism: Homo sapiens
Source: GTRD 20.06
Method: at least one ChIP-seq meta-cluster of the factor in the promoter, -1000 to +100 bp from the transcription start site

Bound genes, continued:
CDC42EP2, CDC42EP4, CDC42P1, CDC42SE1, CDC42SE2, CDC45, CDC50A, CDC5L, CDC6, CDC7, CDC73, CDCA2, CDCA3, CDCA4, CDCA5, CDCA7, CDCA7L, CDCA8, CDCP2, CDH1, CDH13-AS2, CDH15, CDH23, CDH24, CDHR2,
CDHR3, CDHR5, CDIN1, CDIP1, CDIPT, CDIPTOSP, CDK1, CDK10, CDK11A, CDK12, CDK13, CDK18, CDK19, CDK2, CDK2AP1, CDK2AP2, CDK3, CDK4, CDK5, CDK5R1, CDK5R2, CDK5RAP1, CDK5RAP2, CDK5RAP3, CDK6,
CDK6-AS1, CDK7, CDK8, CDK9, CDKAL1, CDKL1, CDKL3, CDKL4, CDKL5, CDKN1A, CDKN1B, CDKN2A, CDKN2AIP, CDKN2B, CDKN2C, CDKN2D, CDKN3, CDNF, CDO1, CDON, CDPF1, CDR2, CDRT15P3, CDS2, CDT1,
CDV3, CDYL, CDYL-AS1, CEACAM1, CEACAM16-AS1, CEACAM20, CEBPA, CEBPA-DT, CEBPB, CEBPB-AS1, CEBPD, CEBPZ, CEL, CELF1, CELF3, CELSR1, CELSR2, CELSR3, CEMIP, CEMIP2, CEMP1, CENATAC, CENPA, CENPB, CENPBD1P,
CENPC, CENPF, CENPH, CENPI, CENPK, CENPL, CENPM, CENPN, CENPO, CENPP, CENPQ, CENPS, CENPS-CORT, CENPT, CENPU, CENPW, CEP104, CEP112, CEP120, CEP126, CEP128, CEP131, CEP135, CEP15, CEP152,
CEP162, CEP164, CEP170, CEP170B, CEP19, CEP250, CEP290, CEP295, CEP295NL, CEP350, CEP41, CEP43, CEP44, CEP55, CEP57, CEP57L1, CEP63, CEP68, CEP70, CEP72, CEP76, CEP78, CEP83, CEP83-DT, CEP85,
CEP89, CEP95, CEP97, CEPT1, CERCAM, CERK, CEROX1, CERS2, CERS4, CERS5, CERS6, CERT1, CES1, CES2, CES4A, CES5A, CETN2, CETN3, CETN3-AS1, CFAP119, CFAP126, CFAP144, CFAP157, CFAP184, CFAP20,
CFAP206, CFAP210, CFAP221, CFAP263, CFAP276, CFAP298, CFAP298-TCP10L, CFAP299, CFAP36, CFAP410, CFAP418, CFAP43, CFAP44, CFAP46, CFAP52, CFAP53, CFAP54, CFAP57, CFAP58, CFAP58-DT, CFAP61, CFAP65, CFAP65-AS1, CFAP68, CFAP69,
CFAP73, CFAP74, CFAP77, CFAP90, CFAP92, CFAP96, CFAP97, CFAP97P1, CFAP99, CFB, CFDP1, CFI, CFL1, CFL1P1, CFL2, CFLAR, CFLAR-AS1, CGB7, CGGBP1, CGN, CGNL1, CGRRF1, CHAC2, CHADL, CHAF1A,
CHAF1B, CHAMP1, CHCHD1, CHCHD10, CHCHD2, CHCHD3, CHCHD4, CHCHD5, CHCHD6, CHCHD7, CHCT1, CHD1, CHD1L, CHD2, CHD3, CHD4, CHD6, CHD7, CHD8, CHD9, CHD9NB, CHDH, CHEK1, CHEK2, CHERP,
CHFR, CHI3L2, CHIAP1, CHIC2, CHID1, CHILL1, CHIT1, CHKA, CHKB, CHKB-CPT1B, CHKB-DT, CHLSN, CHM, CHML, CHMP1A, CHMP1B, CHMP2A, CHMP2B, CHMP4A, CHMP4B, CHMP4C, CHMP6, CHMP7, CHN2, CHORDC1,
CHP1, CHPF, CHPF2, CHPT1, CHRAC1, CHRM1-AS1, CHRNA2, CHRNA4, CHRNB1, CHRNB4, CHRND, CHST12, CHST13, CHST14, CHST15, CHST3, CHST6, CHST8, CHST9, CHSY1, CHTF18, CHTF8, CHTOP, CHUK, CHURC1,
CHURC1-FNTB, CIAO1, CIAO2A, CIAO2B, CIAO3, CIAPIN1, CIB1, CIB2, CIBAR1, CIBAR1-DT, CIBAR2, CIC, CIDEC, CIDECP1, CILK1, CILP, CILP2, CIMAP1C, CIMAP3, CIMIP2B, CIMIP2C, CIMIP5, CIMIP6, CINP, CIP2A,
CIPC, CIRBP, CIRSR, CISD1, CISD2, CISD3, CISH, CISTR, CIT, CITED1, CITED2, CITED4, CIZ1, CKAP2, CKAP2-DT, CKAP2L, CKAP4, CKAP5, CKLF, CKLF-CMTM1, CKMT2-AS1, CKS1B, CKS2, CLASP1, CLASP2,
CLASRP, CLBA1, CLCF1, CLCN2, CLCN3, CLCN4, CLCN5, CLCN6, CLCN7, CLDN1, CLDN11, CLDN12, CLDN14, CLDN14-AS1, CLDN15, CLDN16, CLDN19, CLDN22, CLDN23, CLDN4, CLDN6, CLDN7, CLDND1, CLDND1-AS1, CLEC16A,
CLGN, CLHC1, CLIC1, CLIC4, CLINT1, CLIP1, CLIP2, CLK1, CLK2, CLK3, CLK4, CLMN, CLMP, CLN3, CLN5, CLN6, CLN8, CLN8-AS1, CLNS1A, CLOCK, CLP1, CLPB, CLPP, CLPTM1, CLPTM1L,
CLPX, CLSPN, CLSTN1, CLSTN3, CLTA, CLTB, CLTC, CLTCL1, CLU, CLUH, CLUHP3, CLUL1, CLYBL, CMAS, CMC2, CMC4, CMIP, CMPK1, CMTM3, CMTM4, CMTM6, CMTM7, CMTM8, CMTR1, CMTR2,
CNBD2, CNBP, CNDP2, CNEP1R1, CNGA4, CNIH1, CNIH2, CNIH3, CNIH4, CNKSR1, CNKSR3, CNN1, CNN2, CNN3, CNNM2, CNNM3, CNNM4, CNOT1, CNOT10, CNOT11, CNOT12, CNOT2, CNOT3, CNOT4, CNOT6,
CNOT6L, CNOT7, CNOT8, CNOT9, CNP, CNPPD1, CNPY2, CNPY4, CNRIP1, CNST, CNTD1, CNTLN, CNTN5, CNTNAP1, CNTNAP2, CNTNAP5, CNTNAP5-DT, CNTRL, CNTROB, COA1, COA3, COA4, COA5, COA7, COA8,
COASY, COBL, COBLL1, COCH, COG1, COG2, COG3, COG4, COG5, COG7, COG8, COIL, COL16A1, COL18A1-AS2, COL1A1, COL27A1, COL4A3, COL4A5, COL4A6, COL6A1, COL6A2, COL6A4P1, COL7A1, COL8A2, COL9A2,
COL9A3, COLEC11, COLGALT1, COMMD1, COMMD10, COMMD2, COMMD3, COMMD3-BMI1, COMMD4, COMMD5, COMMD6, COMMD6P1, COMMD7, COMMD8, COMMD9, COMT, COMTD1, COP1, COPA, COPB1, COPB2, COPB2-DT, COPE, COPG1, COPG2,
COPRS, COPS2, COPS3, COPS4, COPS5, COPS6, COPS7A, COPS7B, COPS8, COPS8-DT, COPS9, COPZ1, COPZ2, COQ10A, COQ2, COQ4, COQ5, COQ6, COQ7, COQ7-DT, COQ8A, COQ8B, COQ9, CORO1A, CORO1B,
CORO1C, CORO2A, CORO6, CORO7, CORO7-PAM16, COSMOC, COTL1, COX10, COX10-DT, COX11, COX14, COX15, COX16, COX17, COX18, COX20, COX4I1, COX5A, COX5B, COX6A1, COX6B1, COX6B1P6, COX6B2, COX6C, COX6CP7,
COX7A2, COX7A2L, COX7B, COX7C, COX8A, COXFA4, COXFA4L2, COXFA4L3, CP, CPAMD8, CPAP, CPB2, CPB2-AS1, CPD, CPE, CPEB2, CPEB2-DT, CPEB3, CPEB4, CPED1, CPLANE1, CPLANE2, CPLX1, CPLX2, CPLX3,
CPN1, CPNE1, CPNE2, CPNE3, CPNE5, CPNE6, CPNE7, CPNE8, CPOX, CPPED1, CPQ, CPS1, CPSF1, CPSF2, CPSF3, CPSF4, CPSF4L, CPSF6, CPSF7, CPT1A, CPT1B, CPT2, CPTP, CPVL, CPZ,
CRACD, CRACR2B, CRADD, CRAMP1, CRAT, CRB2, CRB3, CRBN, CRCP, CREB1, CREB3L3, CREB3L4, CREB5, CREBBP, CREBL2, CREBRF, CREBZF, CREG1, CREG2, CRELD1, CRELD2, CREM, CRIM1, CRIM1-DT, CRIP1,
CRIP2, CRIPT, CRIPTO, CRK, CRKL, CRLF1, CRLF3, CRLS1, CRNKL1, CROCC2, CROCCP2, CROCCP3, CROCCP4, CROT, CRTAP, CRTC1, CRTC2, CRTC3, CRTC3-AS1, CRY2, CRYBB2P1, CRYBG1, CRYBG3, CRYGC, CRYGS,
CRYM, CRYZ, CRYZL1, CRYZL2P, CRYZL2P-SEC16B, CS, CSAD, CSDE1, CSE1L, CSE1L-DT, CSF1, CSF3, CSGALNACT1, CSGALNACT1-AS1, CSGALNACT2, CSGALNACT2-DT, CSK, CSKMT, CSNK1A1, CSNK1D, CSNK1E, CSNK1G1, CSNK1G2, CSNK1G3, CSNK2A1,
CSNK2A2, CSNK2B, CSPP1, CSRNP1, CSRNP2, CSRP1, CSRP1-AS1, CST5, CST9, CSTB, CSTF1, CSTF2, CSTF2T, CSTF3, CSTF3-DT, CSTPP1, CT62, CTBP1, CTBS, CTC1, CTCF, CTDNEP1, CTDP1, CTDP1-DT, CTDSP1,
CTDSP2, CTDSPL2, CTF1, CTH, CTHRC1, CTIF, CTNNA1, CTNNA1-AS1, CTNNAL1, CTNNB1, CTNNBIP1, CTNNBL1, CTNND1, CTNS, CTPS1, CTPS2, CTR9, CTSA, CTSB, CTSC, CTSD, CTSH, CTSV, CTTN, CTTNBP2NL,
CTU1, CTU2, CTXN1, CTXN2, CUEDC1, CUEDC2, CUL1, CUL2, CUL3, CUL4A, CUL4B, CUL5, CUL7, CUL9, CUTA, CUTC, CUX1, CWC15, CWC25, CWC27, CWF19L1, CWF19L2, CX3CL1, CXADR, CXCL12,
CXCL13, CXCL8, CXorf58, CXXC1, CXXC4, CYB561D1, CYB561D2, CYB5A, CYB5B, CYB5D1, CYB5D2, CYB5R1, CYB5R3, CYB5R4, CYB5R5, CYBA, CYBC1, CYC1, CYFIP1, CYGB, CYLD, CYLD-AS1, CYP19A1, CYP1A1, CYP20A1,
CYP21A1P, CYP27A1, CYP2D6, CYP2E1, CYP2J2, CYP2U1, CYP2U1-AS1, CYP2W1, CYP3A43, CYP46A1, CYP4F11, CYP4F12, CYP4F3, CYP4F36P, CYP4F8, CYP4V2, CYP7A1, CYP8B1, CYREN, CYRIB, CYSTM1, CYTH1, CYTH2, CYTH3, CZIB,
CZIB-DT, D2HGDH, DAAM1, DAB1, DAB2, DAB2IP, DAD1, DAG1, DAGLA, DAGLB, DALRD3, DANCR, DAO, DAP-DT, DAP3, DAPK1, DAPK2, DAPK3, DARS1, DARS1-AS1, DARS2, DAXX, DAZAP1, DAZAP2, DBF4,
DBF4B, DBI, DBIL5P, DBN1, DBNDD1, DBNDD2, DBNL, DBP, DBT, DCAF1, DCAF11, DCAF12, DCAF13, DCAF15, DCAF16, DCAF17, DCAF4, DCAF5, DCAF6, DCAF7, DCAF8, DCAF8-DT, DCAKD, DCBLD1, DCBLD2,
DCDC1, DCDC2, DCHS2, DCK, DCLRE1B, DCLRE1C, DCP1A, DCP1B, DCP2, DCPH1, DCTD, DCTN1, DCTN2, DCTN3, DCTN4, DCTN5, DCTN6, DCTN6-DT, DCTPP1, DCUN1D1, DCUN1D2, DCUN1D3, DCUN1D4, DCUN1D5, DCXR,
DCXR-DT, DDA1, DDAH2, DDB1, DDB2, DDC, DDHD2, DDI2, DDIAS, DDIT3, DDIT4, DDN, DDO, DDOST, DDR1, DDRGK1, DDT, DDX1, DDX10, DDX11, DDX11-AS1, DDX11L10, DDX11L5, DDX17, DDX18,
DDX19A, DDX19A-DT, DDX19B, DDX21, DDX23, DDX24, DDX25, DDX27, DDX31, DDX39A, DDX39B, DDX39B-AS1, DDX3X, DDX3Y, DDX41, DDX42, DDX46, DDX47, DDX49, DDX5, DDX50, DDX51, DDX54, DDX55, DDX56,
DDX59, DDX59-AS1, DDX6, DDX60L, DEAF1, DECR1, DECR2, DEDD, DEDD2, DEF6, DEF8, DEFB1, DEGS1, DEK, DELE1, DEMA1, DENND10, DENND1A, DENND1B, DENND1C, DENND2B, DENND2C, DENND4A, DENND4B, DENND4C,
DENND5A, DENND5B, DENND5B-AS1, DENND6A, DENND6A-DT, DENND6B, DENR, DEPDC1, DEPDC4, DEPDC5, DEPDC7, DEPP1, DEPTOR, DERA, DERL1, DERL2, DESI1, DESI2, DET1, DEXI, DFFA, DFFB, DGAT1, DGAT2, DGCR2,
DGCR6L, DGCR8, DGKA, DGKD, DGKE, DGKG, DGKK, DGKQ, DGKZ, DGLUCY, DGUOK, DHCR24, DHCR7, DHCR7-DT, DHDDS, DHDH, DHFR, DHFR2, DHH-AS1, DHODH, DHPS, DHRS1, DHRS11, DHRS12, DHRS13,
DHRS2, DHRS4, DHRS4-AS1, DHRS4L1, DHRS4L2, DHRS7, DHRS7B, DHTKD1, DHX15, DHX16, DHX29, DHX30, DHX32, DHX33, DHX34, DHX35, DHX36, DHX37, DHX38, DHX40, DHX57, DHX58, DHX8, DHX9, DIABLO,
DIAPH1, DIAPH3, DIDO1, DIMT1, DIO1, DIP2A, DIP2B, DIP2C, DIP2C-AS1, DIPK1A, DIPK2A, DIS3, DIS3L, DIS3L-AS1, DIS3L2, DISC1, DISP2, DISP3, DIXDC1, DKC1, DKKL1, DLAT, DLC1, DLD, DLEU2,
DLG1, DLG1-AS1, DLG2, DLG3, DLG4, DLG5, DLGAP1-AS6, DLGAP4, DLGAP4-AS1, DLGAP5, DLK2, DLL1, DLL3, DLL4, DLST, DLX1, DLX2, DLX2-DT, DLX4, DLX6, DMAC2, DMAC2L, DMAP1, DMD, DMGDH,
DMKN, DMPK, DMTF1, DMTF1-AS1, DMTN, DMWD, DMXL1, DMXL2, DNA2, DNAAF1, DNAAF10, DNAAF11, DNAAF19, DNAAF2, DNAAF3, DNAAF4, DNAAF4-CCPG1, DNAAF5, DNAAF6, DNAAF8, DNAAF9, DNAH10, DNAH11, DNAH12, DNAH14,
DNAH2, DNAH3, DNAH6, DNAH7, DNAH9, DNAI1, DNAI4, DNAI7, DNAJA1, DNAJA2, DNAJA2-DT, DNAJA3, DNAJB1, DNAJB11, DNAJB12, DNAJB13, DNAJB2, DNAJB4, DNAJB5, DNAJB5-DT, DNAJB6, DNAJB9, DNAJC1, DNAJC10, DNAJC11,
DNAJC12, DNAJC13, DNAJC14, DNAJC16, DNAJC17, DNAJC18, DNAJC19, DNAJC2, DNAJC21, DNAJC24, DNAJC25, DNAJC25-GNG10, DNAJC27, DNAJC27-AS1, DNAJC28, DNAJC3, DNAJC3-DT, DNAJC30, DNAJC4, DNAJC5, DNAJC6, DNAJC7, DNAJC8, DNAJC9-AS1, DNAL1,
DNAL4, DNALI1, DNASE1, DNASE1L1, DNASE2, DNER, DNLZ, DNM1, DNM1P46, DNM2, DNM3, DNMBP, DNMBP-AS1, DNMT1, DNMT3A, DNPEP, DNPEP-AS1, DNPH1, DNTTIP1, DNTTIP2, DOC2B, DOCK1, DOCK4, DOCK6, DOCK7,
DOCK7-DT, DOCK9, DOHH, DOK1, DOK4, DOK6, DOK7, DOLK, DOLPP1, DONSON, DOP1A, DOP1B, DORIP1, DOT1L, DPAGT1, DPCD, DPEP1, DPF1, DPF2, DPF3, DPH1, DPH2, DPH3, DPH5, DPH5-DT,
DPH6, DPH6-DT, DPH7, DPM1, DPM2, DPP3, DPP4, DPP7, DPP8, DPP9, DPY19L1, DPY19L2P3, DPY19L3, DPY19L3-DT, DPY19L4, DPY30, DPYD, DPYSL2, DPYSL3, DQX1, DR1, DRAM1, DRAM2, DRAP1, DRC10,
DRC12, DRC2, DRC3, DRC4, DRC7, DRC9, DRD3, DRG1, DRG2, DRICH1, DROSHA, DSC2, DSCC1, DSCR9, DSE, DSG1-AS1, DSN1, DSP, DSP-AS1, DST, DSTN, DSTYK, DTD1, DTD2, DTL,
DTNA, DTNB, DTNBP1, DTWD1, DTWD2, DTX2, DTX3L, DTX4, DTYMK, DUS1L, DUS2, DUS3L, DUS4L, DUSP1, DUSP10, DUSP11, DUSP12, DUSP13B, DUSP14, DUSP16, DUSP18, DUSP19, DUSP21, DUSP22, DUSP28,
DUSP3, DUSP5, DUSP6, DUSP7, DUSP8, DUSP9, DUT, DUT-AS1, DVL1, DVL2, DVL3, DXO, DYM, DYNC1I1, DYNC1I2, DYNC1LI2, DYNC1LI2-DT, DYNC2H1, DYNC2I1, DYNC2I2, DYNC2LI1, DYNLL1, DYNLL2, DYNLL2-DT, DYNLRB1,
DYNLRB2, DYNLT1, DYNLT2, DYNLT2B, DYNLT3, DYNLT4, DYRK1A, DYRK2, DYRK3, DYRK3-AS1, DYRK4, DZANK1, DZIP1, DZIP1L, DZIP3, E2F1, E2F2, E2F3, E2F4, E2F5, E2F6, E2F7, E2F8, E4F1, EAF1,
EAF2, EAPP, EARS2, EBAG9, EBF4, EBLN3P, EBNA1BP2, EBP, EBPL, ECE1, ECE2, ECH1, ECHDC1, ECHDC2, ECHS1, ECI1, ECI2, ECI2-DT, ECSIT, ECT2, EDA, EDA2R, EDC3, EDC4, EDEM1,
EDEM2, EDEM3, EDF1, EDRF1-DT, EEA1, EED, EEF1A1, EEF1A1P23, EEF1A1P45, EEF1AKMT2, EEF1AKMT3, EEF1B2, EEF1D, EEF1E1, EEF1GP7, EEF2, EEF2K, EEF2KMT, EEFSEC, EEIG1, EEIG2, EEPD1, EFCAB10, EFCAB11, EFCAB12,
EFCAB13, EFCAB14, EFCAB7, EFEMP2, EFHB, EFHC1, EFHD2, EFL1, EFNA1, EFNA3, EFNA4, EFNA4-EFNA3, EFNB1, EFNB3, EFR3B, EFTUD2, EGFL7, EGFR-AS1, EGLN2, EGLN3, EGOT, EGR1, EGR2, EGR3, EGR4,
EHBP1, EHBP1L1, EHD1, EHD2, EHD4, EHHADH, EHMT1, EHMT2, EI24, EID2, EIF1, EIF1AD, EIF1AX, EIF1B, EIF2A, EIF2AK1, EIF2AK3, EIF2AK3-DT, EIF2AK4, EIF2B1, EIF2B2, EIF2B3, EIF2B4, EIF2B5, EIF2D,
EIF2S1, EIF2S3, EIF3A, EIF3B, EIF3E, EIF3F, EIF3G, EIF3H, EIF3I, EIF3J, EIF3J-DT, EIF3K, EIF3L, EIF3M, EIF4A1, EIF4A2, EIF4A3, EIF4B, EIF4E, EIF4E2, EIF4EBP2, EIF4EBP3, EIF4ENIF1, EIF4G1, EIF4G2,
EIF4G3, EIF4H, EIF5, EIF5A, EIF5A2, EIF5B, EIF6, EIPR1, ELAC1, ELAC2, ELAPOR1, ELAPOR2, ELAVL1, ELF1, ELF2, ELF3, ELFN1, ELK1, ELK3, ELK4, ELL, ELL2, ELL3, ELMO1, ELMO2,
ELMO2P1, ELMOD2, ELN, ELN-AS1, ELOA, ELOA-AS1, ELOB, ELOC, ELOF1, ELOVL1, ELOVL2, ELOVL2-AS1, ELOVL3, ELOVL5, ELOVL6, ELOVL7, ELP1, ELP2, ELP3, ELP4, ELP5, ELP6, EMC1, EMC1-AS1, EMC2,
EMC3, EMC4, EMC6, EMC7, EMC8, EMC9, EMD, EME1, EME2, EMG1, EMG1-1, EMID1, EMILIN2, EML1, EML2, EML3, EML4, EML6, EMP2, EMSY, EMSY-DT, EMX1, ENAH, ENC1, ENDOD1,
ENDOG, ENDOV, ENGASE, ENHO, ENKD1, ENKUR, ENO1, ENO1-AS1, ENO2, ENO3, ENOPH1, ENOSF1, ENOX2, ENPP1, ENPP3, ENSA, ENSG00000004866, ENSG00000064489, ENSG00000100101, ENSG00000105793, ENSG00000105889, ENSG00000111671, ENSG00000111780, ENSG00000111850, ENSG00000114374,
ENSG00000115239, ENSG00000116957, ENSG00000119812, ENSG00000120341, ENSG00000120709, ENSG00000124224, ENSG00000124593, ENSG00000126861, ENSG00000130703, ENSG00000133961, ENSG00000137843, ENSG00000139323, ENSG00000140650, ENSG00000141858, ENSG00000141979, ENSG00000144455, ENSG00000144785, ENSG00000145075, ENSG00000145979, ENSG00000146147, ENSG00000148362, ENSG00000150526, ENSG00000151327, ENSG00000152926, ENSG00000154874,
ENSG00000156273, ENSG00000158169, ENSG00000158747, ENSG00000159216, ENSG00000159239, ENSG00000162840, ENSG00000163156, ENSG00000164053, ENSG00000164616, ENSG00000165121, ENSG00000166272, ENSG00000166848, ENSG00000167774, ENSG00000167807, ENSG00000168852, ENSG00000169084, ENSG00000169093, ENSG00000170089, ENSG00000170919, ENSG00000171570, ENSG00000171714, ENSG00000172014, ENSG00000173366, ENSG00000174840, ENSG00000175170,
ENSG00000176124, ENSG00000176222, ENSG00000176654, ENSG00000176700, ENSG00000176882, ENSG00000176912, ENSG00000176933, ENSG00000177337, ENSG00000177418, ENSG00000178636, ENSG00000179082, ENSG00000179141, ENSG00000179362, ENSG00000180071, ENSG00000180189, ENSG00000180385, ENSG00000181135, ENSG00000181222, ENSG00000181741, ENSG00000182057, ENSG00000182621, ENSG00000182912, ENSG00000183308, ENSG00000184068, ENSG00000184220,
ENSG00000184414, ENSG00000185168, ENSG00000186184, ENSG00000186301, ENSG00000186369, ENSG00000186448, ENSG00000186854, ENSG00000187534, ENSG00000187812, ENSG00000188002, ENSG00000188185, ENSG00000188223, ENSG00000196096, ENSG00000196295, ENSG00000196605, ENSG00000196741, ENSG00000196826, ENSG00000196951, ENSG00000197099, ENSG00000197536, ENSG00000197582, ENSG00000197670, ENSG00000197912, ENSG00000197943, ENSG00000198106,
ENSG00000198211, ENSG00000198454, ENSG00000198948, ENSG00000200084, ENSG00000202360, ENSG00000203321, ENSG00000203441, ENSG00000203497, ENSG00000203546, ENSG00000203709, ENSG00000203761, ENSG00000203804, ENSG00000204055, ENSG00000204060, ENSG00000204685, ENSG00000204709, ENSG00000204860, ENSG00000204872, ENSG00000205361, ENSG00000205464, ENSG00000205534, ENSG00000205794, ENSG00000206120, ENSG00000206145, ENSG00000206417,
ENSG00000206828, ENSG00000212127, ENSG00000212978, ENSG00000213160, ENSG00000213204, ENSG00000213228, ENSG00000213234, ENSG00000213297, ENSG00000213486, ENSG00000213783, ENSG00000213888, ENSG00000213904, ENSG00000213946, ENSG00000213999, ENSG00000214106, ENSG00000214145, ENSG00000214189, ENSG00000214265, ENSG00000214347, ENSG00000214369, ENSG00000214439, ENSG00000214646, ENSG00000214796, ENSG00000214826, ENSG00000214900,
ENSG00000214999, ENSG00000215067, ENSG00000215110, ENSG00000215154, ENSG00000215158, ENSG00000215380, ENSG00000215409, ENSG00000215447, ENSG00000215464, ENSG00000215483, ENSG00000215790, ENSG00000215838, ENSG00000215878, ENSG00000216331, ENSG00000216519, ENSG00000216560, ENSG00000216775, ENSG00000217801, ENSG00000218363, ENSG00000218586, ENSG00000218617, ENSG00000219993, ENSG00000220412, ENSG00000220804, ENSG00000221990,
ENSG00000223398, ENSG00000223473, ENSG00000223478, ENSG00000223485, ENSG00000223503, ENSG00000223508, ENSG00000223546, ENSG00000223635, ENSG00000223716, ENSG00000223725, ENSG00000223734, ENSG00000223745, ENSG00000223768, ENSG00000223782, ENSG00000223797, ENSG00000223799, ENSG00000223935, ENSG00000224032, ENSG00000224043, ENSG00000224080, ENSG00000224086, ENSG00000224093, ENSG00000224157, ENSG00000224277, ENSG00000224311,
ENSG00000224321, ENSG00000224358, ENSG00000224366, ENSG00000224418, ENSG00000224441, ENSG00000224467, ENSG00000224505, ENSG00000224579, ENSG00000224616, ENSG00000224647, ENSG00000224680, ENSG00000224713, ENSG00000224786, ENSG00000224897, ENSG00000224916, ENSG00000224988, ENSG00000225046, ENSG00000225076, ENSG00000225098, ENSG00000225138, ENSG00000225173, ENSG00000225205, ENSG00000225264, ENSG00000225292, ENSG00000225365,
ENSG00000225442, ENSG00000225446, ENSG00000225506, ENSG00000225511, ENSG00000225513, ENSG00000225640, ENSG00000225650, ENSG00000225727, ENSG00000225728, ENSG00000225760, ENSG00000225806, ENSG00000225850, ENSG00000225880, ENSG00000225914, ENSG00000225969, ENSG00000225975, ENSG00000225979, ENSG00000225981, ENSG00000226200, ENSG00000226220, ENSG00000226239, ENSG00000226242, ENSG00000226314, ENSG00000226330, ENSG00000226355,
ENSG00000226386, ENSG00000226419, ENSG00000226435, ENSG00000226445, ENSG00000226465, ENSG00000226580, ENSG00000226652, ENSG00000226747, ENSG00000226803, ENSG00000226819, ENSG00000226856, ENSG00000226864, ENSG00000226900, ENSG00000226912, ENSG00000226944, ENSG00000227014, ENSG00000227028, ENSG00000227036, ENSG00000227038, ENSG00000227110, ENSG00000227175, ENSG00000227201, ENSG00000227236, ENSG00000227262, ENSG00000227370,
ENSG00000227398, ENSG00000227438, ENSG00000227482, ENSG00000227492, ENSG00000227540, ENSG00000227543, ENSG00000227573, ENSG00000227589, ENSG00000227634, ENSG00000227671, ENSG00000227702, ENSG00000227775, ENSG00000227790, ENSG00000227946, ENSG00000227959, ENSG00000228015, ENSG00000228043, ENSG00000228144, ENSG00000228146, ENSG00000228201, ENSG00000228242, ENSG00000228265, ENSG00000228274, ENSG00000228275, ENSG00000228288,
ENSG00000228293, ENSG00000228323, ENSG00000228327, ENSG00000228350, ENSG00000228393, ENSG00000228432, ENSG00000228437, ENSG00000228616, ENSG00000228624, ENSG00000228695, ENSG00000228700, ENSG00000228709, ENSG00000228737, ENSG00000228750, ENSG00000228782, ENSG00000228791, ENSG00000228801, ENSG00000228835, ENSG00000228839, ENSG00000228903, ENSG00000228917, ENSG00000228933, ENSG00000229112, ENSG00000229143, ENSG00000229167,
ENSG00000229204, ENSG00000229365, ENSG00000229498, ENSG00000229539, ENSG00000229582, ENSG00000229609, ENSG00000229666, ENSG00000229715, ENSG00000229766, ENSG00000229862, ENSG00000229922, ENSG00000229947, ENSG00000230021, ENSG00000230084, ENSG00000230091, ENSG00000230121, ENSG00000230124, ENSG00000230185, ENSG00000230201, ENSG00000230310, ENSG00000230385, ENSG00000230438, ENSG00000230530, ENSG00000230555, ENSG00000230570,
ENSG00000230641, ENSG00000230647, ENSG00000230658, ENSG00000230695, ENSG00000230710, ENSG00000230731, ENSG00000230866, ENSG00000230918, ENSG00000230952, ENSG00000230955, ENSG00000231113, ENSG00000231154, ENSG00000231160, ENSG00000231170, ENSG00000231188, ENSG00000231207, ENSG00000231294, ENSG00000231304, ENSG00000231441, ENSG00000231471, ENSG00000231566, ENSG00000231584, ENSG00000231703, ENSG00000231770, ENSG00000231802,
ENSG00000231856, ENSG00000231909, ENSG00000231988, ENSG00000232065, ENSG00000232098, ENSG00000232104, ENSG00000232334, ENSG00000232412, ENSG00000232480, ENSG00000232504, ENSG00000232725, ENSG00000232807, ENSG00000232909, ENSG00000232912, ENSG00000233008, ENSG00000233038, ENSG00000233044, ENSG00000233058, ENSG00000233098, ENSG00000233203, ENSG00000233225, ENSG00000233246, ENSG00000233255, ENSG00000233270, ENSG00000233396,
ENSG00000233492, ENSG00000233547, ENSG00000233720, ENSG00000233766, ENSG00000233780, ENSG00000233797, ENSG00000233806, ENSG00000233825, ENSG00000233871, ENSG00000233929, ENSG00000233937, ENSG00000233975, ENSG00000233998, ENSG00000234233, ENSG00000234279, ENSG00000234336, ENSG00000234350, ENSG00000234494, ENSG00000234509, ENSG00000234535, ENSG00000234614, ENSG00000234678, ENSG00000234688, ENSG00000234690, ENSG00000234832,
ENSG00000234928, ENSG00000234997, ENSG00000235010, ENSG00000235021, ENSG00000235151, ENSG00000235214, ENSG00000235237, ENSG00000235308, ENSG00000235354, ENSG00000235494, ENSG00000235663, ENSG00000235790, ENSG00000235822, ENSG00000235924, ENSG00000235944, ENSG00000236008, ENSG00000236021, ENSG00000236107, ENSG00000236153, ENSG00000236200, ENSG00000236255, ENSG00000236269, ENSG00000236307, ENSG00000236318, ENSG00000236347,
ENSG00000236352, ENSG00000236514, ENSG00000236519, ENSG00000236527, ENSG00000236591, ENSG00000236617, ENSG00000236751, ENSG00000236773, ENSG00000236816, ENSG00000237004, ENSG00000237021, ENSG00000237027, ENSG00000237073, ENSG00000237126, ENSG00000237166, ENSG00000237193, ENSG00000237265, ENSG00000237276, ENSG00000237298, ENSG00000237301, ENSG00000237352, ENSG00000237361, ENSG00000237436, ENSG00000237490, ENSG00000237494,
ENSG00000237525, ENSG00000237601, ENSG00000237637, ENSG00000237655, ENSG00000237753, ENSG00000237799, ENSG00000237854, ENSG00000237879, ENSG00000237888, ENSG00000237945, ENSG00000238045, ENSG00000238058, ENSG00000238123, ENSG00000238132, ENSG00000238139, ENSG00000238164, ENSG00000238166, ENSG00000238221, ENSG00000238279, ENSG00000238287, ENSG00000238290, ENSG00000238344, ENSG00000239445, ENSG00000239523, ENSG00000239899,
ENSG00000239969, ENSG00000239985, ENSG00000240006, ENSG00000240050, ENSG00000240216, ENSG00000240429, ENSG00000240524, ENSG00000240790, ENSG00000241146, ENSG00000241907, ENSG00000242073, ENSG00000242136, ENSG00000242242, ENSG00000242337, ENSG00000242507, ENSG00000242686, ENSG00000242797, ENSG00000243024, ENSG00000243243, ENSG00000243479, ENSG00000243491, ENSG00000243583, ENSG00000243766, ENSG00000243832, ENSG00000244009,
ENSG00000244036, ENSG00000244065, ENSG00000244167, ENSG00000244255, ENSG00000244265, ENSG00000244300, ENSG00000244513, ENSG00000244619, ENSG00000244627, ENSG00000244668, ENSG00000244879, ENSG00000245059, ENSG00000245261, ENSG00000245281, ENSG00000245322, ENSG00000245330, ENSG00000245468, ENSG00000245552, ENSG00000245694, ENSG00000245750, ENSG00000245768, ENSG00000245904, ENSG00000245910, ENSG00000245958, ENSG00000246250,
ENSG00000246263, ENSG00000246334, ENSG00000246560, ENSG00000246877, ENSG00000246889, ENSG00000246898, ENSG00000247199, ENSG00000247317, ENSG00000247324, ENSG00000247373, ENSG00000247735, ENSG00000247844, ENSG00000248050, ENSG00000248092, ENSG00000248101, ENSG00000248126, ENSG00000248161, ENSG00000248227, ENSG00000248235, ENSG00000248275, ENSG00000248278, ENSG00000248461, ENSG00000248503, ENSG00000248587, ENSG00000248652,
ENSG00000248693, ENSG00000248727, ENSG00000248740, ENSG00000248925, ENSG00000248926, ENSG00000248993, ENSG00000249085, ENSG00000249141, ENSG00000249216, ENSG00000249240, ENSG00000249378, ENSG00000249540, ENSG00000249572, ENSG00000249590, ENSG00000249650, ENSG00000249669, ENSG00000249673, ENSG00000249679, ENSG00000249740, ENSG00000249786, ENSG00000249846, ENSG00000249898, ENSG00000249967, ENSG00000250061, ENSG00000250222,
ENSG00000250244, ENSG00000250247, ENSG00000250264, ENSG00000250299, ENSG00000250349, ENSG00000250362, ENSG00000250508, ENSG00000250600, ENSG00000250622, ENSG00000250644, ENSG00000250678, ENSG00000250938, ENSG00000250999, ENSG00000251003, ENSG00000251026, ENSG00000251079, ENSG00000251131, ENSG00000251151, ENSG00000251161, ENSG00000251164, ENSG00000251184, ENSG00000251209, ENSG00000251298, ENSG00000251357, ENSG00000251396,
ENSG00000251445, ENSG00000251516, ENSG00000251550, ENSG00000251569, ENSG00000251583, ENSG00000251604, ENSG00000251680, ENSG00000251682, ENSG00000251685, ENSG00000252139, ENSG00000252192, ENSG00000252211, ENSG00000252409, ENSG00000253047, ENSG00000253133, ENSG00000253172, ENSG00000253196, ENSG00000253213, ENSG00000253227, ENSG00000253242, ENSG00000253257, ENSG00000253320, ENSG00000253330, ENSG00000253390, ENSG00000253428,
ENSG00000253445, ENSG00000253477, ENSG00000253535, ENSG00000253549, ENSG00000253552, ENSG00000253582, ENSG00000253603, ENSG00000253618, ENSG00000253666, ENSG00000253669, ENSG00000253695, ENSG00000253720, ENSG00000253852, ENSG00000253882, ENSG00000253893, ENSG00000253917, ENSG00000254027, ENSG00000254233, ENSG00000254333, ENSG00000254348, ENSG00000254483, ENSG00000254553, ENSG00000254554, ENSG00000254610, ENSG00000254635
